Organism: Homo sapiens
Source: GenCC gene-disease validity submissions

Genes (1):
- DHX16 (DEAH-box helicase 16): moderate (autosomal dominant, Ambry Genetics); strong (autosomal dominant, Labcorp Genetics (formerly Invitae)) PMID:31256877 PMID:37664979; limited (autosomal dominant, G2P) PMID:31256877; strong (autosomal dominant, PanelApp Australia) PMID:31256877

Disease: neuromuscular disease and ocular or auditory anomalies with or without seizures
Identifier: MONDO:0032890
